# NANOG (Nanog homeobox)

Organism: Homo sapiens
Source: ChEA3 tissue library, lymphatic
Content: genes co-expressed with the factor in samples of this tissue

Co-expressed genes (300):
DISP2, SAG, TRIM72, RP11-586D19.1, TSPAN10, KB-1980E6.2, LRRD1, ZNF556, CFAP97D1, ZNF793, RP11-503N18.5, CRX, ZNF774, ATCAY, SLC35E3, HNRNPA1P54, PPP5D1P, ZNF321P, SLC28A2, AC016712.1, YWHAQP5, KCNA7, RP11-346I3.2, KIF6, RP11-566K19.12,
HAP1, RP1-34L19.1, PDE6A, RP11-339B9.1, ZNF674, SLC19A4P, MRPS17P1, RP11-77H9.1, RSKR, TERB1, FRRS1L, RP11-209M4.1, RP11-307A17.2, BNIP3P37, MPV17L, FOXL2NB, NOS1, CFAP107, CTC-539A10.7, AC073065.3, MTCO1P25, RPS6P20, TMEM78, CYP4F8, LDHBP1,
RP11-382D8.5, PCDHA4, RPS20P22, SMIM31, PMCHL1, ZNF843, RP11-809N15.3, AC074019.2, MOBP, RBM22P2, ZBTB8B, NPAP1P3, MGC2752, HYPK, GDPGP1, CCDC122, AC110926.4, IZUMO2, CACNG8, CDHR4, CEACAM22P, B3GALT1, BNIP3P28, MTND2P12, KRTAP9-6,
P2RX5-TAX1BP3, AL354828.1, TMPRSS11BNL, RP13-93L13.2, BEND2, C2orf81, AC005281.1, RP11-229P13.2, HMGB1P39, POU5F1B, PKD2L2, RHBG, AC012454.4, PLA2G2C, RP11-310N16.1, AC008686.1, IGHVII-30-43, ELOCP33, WNT2B, CHST12, MEIOC, DDX50P1, PFN1P2, PCDHB1, EFCAB5,
PDE11A, CA6, FAM221A, TMEM236, AC156455.2, SPINK9, XXBAC-BCX105G6.12, PPIAL4G, AGBL4, HSPE1P10, HSD17B13, SLC25A21, AC010886.2, PGBD4, RP11-804M7.1, PRR19, RPS2P45, L2HGDH, RP11-270M14.1, PCDHA10, TSGA13, KLB, PAAF1, OPRD1, DIRAS2,
LMNTD1, TMEM52B, RP11-12J10.3, MTND4P30, SPATA31C1, MS4A10, RNFT2, LRRC57, BSND, PCDHA9, ZNF157, RP11-208P4.1, RPL13AP6, ZNF713, IAPP, NKAP, SLC52A1, ATP1A4, SHISAL2A, CATSPERG, MTFMT, OR7E94P, SCIMP, UQCRHL, GSTT4,
ZNF506, HNRNPA1P40, ACBD7, WDR93, RIPPLY3, RP11-473P24.2, MKRN9P, PSMD10P2, WDR17, RP11-364B6.2, ZNF490, AC005176.2, RP11-231P20.2, MOGAT3, DMAC2L, CMB9-22P13.1, CTD-2542C24.2, NEK5, TSSC2, LIN28A, SLCO1A2, BOLL, IGHVII-44-3, METTL21A, MPLKIP,
LRRC37A7P, RP11-44D5.1, DLEU1, DEGS2, XKR9, SSTR2, TMEM130, SLC60A2, PRR27, RP11-52B19.10, HLA-V, CIBAR1P2, ZKSCAN3, RP11-486A14.1, CNNM2, AIPL1, CSPG4P12, WNT9B, RP1-3E10.2, RP11-294O2.1, MOG, BCL2L15, ENSAP1, RPL21P135, CCDC158,
SLITRK5, RP11-624J6.2, CTD-2521M24.4, INGX, CD300LD, CYP3A43, NMNAT1, C2CD3, AL353898.1, MYLK3, RP5-1000K24.2, GTF2IRD2, ZNF283, CYP20A1, PRR23C, NPFFR1, CARM1LP, RAET1E, ZNF546, SLC24A2, BORCS8, RP11-820K3.2, GABRG3, CNOT4, LRRC74B,
MAP3K15, ATP1B4, RP11-691N7.6, PCDHGA6, ALG14, HMGB1P21, CDKL5, NYAP2, FRG2, BCL11A, RP11-570L14.1, KLC3, ZNF26, RP5-1198O20.5, STAC2, ZNF273, OLA1P3, IZUMO1, TMEM266, GALR1, ST18, B3GNT6, GOLGA6L1, RP11-365F18.3, MED15P9,
MEF2C, RP5-859M6.1, FBXW10, LRAT, LRRFIP1P1, SLC6A20, ZC3H8, ACTG1P9, ZNF141, RP11-362F19.2, ZNF90, ZNF665, BCAS4, LRRC37A5P, CSNK1A1L, ZBTB8A, TCTN1, PHKG1, OR13I1P, GSDMA, RP11-2I17.1, CHST5, FCAR, RAD54L2, PXMP4,
SNX22, NACA4P, FRG1HP, SCAND2P, VWA5B1, EFCAB11, SVOP, RP11-386I23.1, OPHN1, KCNJ6, C2orf92, LRTOMT, ZFP42, RPL29P25, RNF222, PCDHGA8, CTC-543D15.1, AK7, ZNF791, CFAP92, TMCO5B, SPATA17, ZNF570, RP11-111M22.2, MRLN
